# rhinitis

Organism: Homo sapiens
Source: Harmonizome dataset DISEASES Text-mining Gene-Disease Association Evidence Scores
Set type: disease
Association: gene-disease associations from automated text-mining of biomedical literature
Measurement: association by text-mining

A upper respiratory infectious disease which involves irritation and inflammation of the mucous membrane of the nose due to viruses, bacteria or irritants. The inflammation results in generation of excessive amounts of mucus leading to runny nose, as well as nasal congestion and post-nasal drip. (Human Disease Ontology, DOID_4483)

Genes (473):
RNASE3, MS4A2, HRH1, PFN4, PDC, IL5, RENBP, PFN1, PFN2, IL4, TAC1, PTGDR2, CD4, PDCL, TSLP, PTGDS, NPS, SLC5A8, CD79A, ICAM1, ALB, FLG, EPX, CCR3, KNG1,
FOXP3, CSF2, CYSLTR2, GATA3, SCGB1A1, RNASE2, CCL17, YBX2, IL4R, CMA1, FCER2, IL13, FCER1A, IGHE, HRH4, VIP, TBX21, VCAM1, MRPL4, LOXL1, STAT6, CCL24, TNF, ALOX5, CYSLTR1,
LGR5, TBXA2R, SLC25A46, NGF, MINDY3, CCL11, TGFB1, PTGDR, MPO, MUC5B, PCLAF, TRPV1, SYK, CCL22, CCL13, SEPTIN3, NR3C1, LTC4S, LYZ, IL1B, CCL26, IL33R, TIMD4, TLR9, SDAD1,
HRH2, CLC, IK, TLR4, CXCL8, MED28, LTF, TAS2R4, F2RL1, CD63, TPT1, LRRC32, CALCA, ADAM33, SCP2, CD86, CLCN3, IL10, KCNE4, BPIFA1, FLNC, ITGAM, ACR, NPY, NAA50,
CD68, CARD17P, TMEM45A, HNMT, ALK, OR10T2, TPM1, TLR2, NELFCD, PXYLP1, POMC, AQP5, TACR1, CD80, IL17A, IL31, CD40, SELE, PTPRN2, HLA-DRB5, CSN1S1, PTGS2, SNRPD1, IL16, CLCA1,
CCR8, CCR5, PDE5A, CLTA, INS, TNFSF4, TUBA3C, EMSY, HLA-DRB4, SELL, TAS2R30, MMP9, PHF11, TRPA1, IL2RA, FADS2, HDC, MIR187, TMEM232, TSPO, CTLA4, CD19, TIMP1, RORC, JUN,
IL33, TLR6, LEAP2, HLA-G, CXCL10, DPT, C5AR1, TLR7, HRH3, HLA-DRB1, SOCS5, PRAMEF10, ACTB, NOS2, PSMB4, NOD1, TAS2R14, AADACL3, IFNGR1, CRP, IL32, ACTG1, IL6, CLDN1, RAX2,
PTGS1, CLDN7, HLA-DQB1, TRPM8, MIPOL1, OR10R2, DCXR, IL18, EBI3, IL17RB, FADS1, WASHC2C, PARM1, EDNRA, CD40LG, HLA-DQB3, SCGB3A2, SCG2, S100A7, ORMDL3, PPP1R12B, NOS3, TLR8, CCL2, LORICRIN,
IL3, CCL8, SOCS3, CHIA, TPSAB1, IQGAP3, NAGS, PRTN3, ZFPM1, CXCR3, IL2, IFNG, ALPG, ALPP, ALPL, MMP23B, ADRB2, CCL4, ACE, BDNF, HPGDS, GBP5, NARS1, MIRLET7E, CCL27,
PER1, FOXJ1, CPLX4, F2, SFTPA2, CD69, MXD3, SART1, IL9, TCHH, PLA2G1B, ORAI1, RIT2, CTH, SERPINB11, LEP, ELANE, CALML5, ARHGEF25, CCL5, PALD1, CA4, FGA, CHRM3, CCR1,
HBA2, FRMD6, LILRA2, CD300LF, SETDB2, CXCL11, LTB4R, CCR2, NEUROD1, CEACAM8, MINK1, CCL20, NAAA, ADGRG6, EDC3, TIMP2, CSF2RA, CD276, WNT2B, KIF5C, CHIT1, MUC19, ATP12A, ATP4A, LSM4,
IL7R, DEXI, PPT1, ZBTB10, IL18R1, COL6A5, PRPF19, TNFRSF14, ADAT3, CD1C, RELA, PRRC2A, HRK, ITSN2, CXCR1, PI15, AICDA, IDO1, LARS1, MMP2, OR5K2, ARRB1, MUC2, CCL7, OR4F29,
OR2AG1, GAPDH, SEMA3A, CCL3, ATAD3A, SFTPA1, PPBP, CAMP, GAS6, CDIP1, TNS3, RORA, PHIP, SNRPD2, LCMT2, FCGR2B, SLPI, EHF, KLK1, IGHG2, CCL19, GLYATL1, STING1, MANEAL, NPSR1,
GSDMA, ELP2, OCLN, FASLG, SLC6A20, RIPK2, GUSB, CCL14, GOLIM4, FCGR1BP, IRAK4, GCOM1, NDUFB9, DYNC2H1, IL23R, TNFRSF4, OR10K2, ADH5, NUTF2, CHURC1, IL1RN, CD9, SIGLEC14, IVD, SELENOM,
RNASE7, HLA-A, ADSL, CXCL9, ITGA4, C3AR1, PDE4A, HP, JCHAIN, TACR2, IL13RA1, PHLDB1, HAND1, HCLS1, ITK, HPR, ADRA1D, TNFSF8, HELT, CST1, CD22, PRF1, EMC3, RIN1, HAND2,
SLC22A7, LAG3, ICAM4, NOD2, CYP2D7, CCDC26, CCL4L2, NOL9, IFNLR1, YJU2B, ARHGEF16, ASIC3, GSTP1, ITGAL, WDR11, DEFB104B, CCL4L1, CYP2D6, IFT122, SUCLG1, UCHL1, EXT1, ZBTB7A, MUC7, IFI30,
MMUT, PAF1, FLNA, PTK2B, MRPL49, ALOX15, ASNS, NANP, TOX, SP7, GART, FLCN, ECE1, STAT1, TIMP4, CD8B, VASP, EDN1, NFATC1, EEF2, PIK3C2A, MCM8, GZMB, MUC4, ALLC,
BGN, MUC6, IDUA, E2F4, TUBA1A, MTR, CD46, MLX, PIDD1, DECR1, CD55, NOTCH1, PPP1R12A, CD59, SAA1, DHFR, CYP2B6, C3, CBS, TIMP3, GRP, FUS, GHRH, CD164, MID2,
AMH, PANX2, GPS1, TAC4, RETREG1, CCL21, DACT3, CKLF, CD84, SPINK5, IL3RA, OSBP, SIGLEC8, IL19, MC5R, DEFB1, MST1R, HES5, C1orf174, ICAM2, IL23A, MMP7, PRNT
